Organism: Homo sapiens
Source: Harmonizome dataset GO Biological Process Annotations 2025
Set type: biological process
Association: gene-biological process associations from curated gene annotations
Measurement: association by literature curation

Genes (10):
- AFG1L (AFG1 like ATPase)
- BNIP3 (BCL2 interacting protein 3)
- BNIP3L (BCL2 interacting protein 3 like)
- CLPP (caseinolytic mitochondrial matrix peptidase proteolytic subunit)
- HTRA2 (HtrA serine peptidase 2)
- LONP1 (lon peptidase 1, mitochondrial)
- PISD (phosphatidylserine decarboxylase)
- PRKCA (protein kinase C alpha)
- SPATA18 (spermatogenesis associated 18)
- YME1L1 (YME1 like 1 ATPase)

Set: mitochondrial protein catabolic process
The chemical reactions and pathways resulting in the breakdown of a mitochondrial protein. This process is necessary to maintain the healthy state of mitochondria and is thought to occur via the induction of an intramitochondrial lysosome-like organelle that acts to eliminate the damaged oxidised mitochondrial proteins without destroying the mitochondrial structure. (Gene Ontology, GO_0035694)
Link: http://amigo.geneontology.org/amigo/term/GO:0035694
